CC Chemokine Receptor Signaling
Homo sapiens, Enrichr library Elsevier Pathway Collection

Set type: genes taking part in a curated pathway
Resource: http://www.transgene.ru/disease-pathways/

Genes (88):
PAK1, MAP3K8, MAP2K1, CDC42, CCL8, WAS, PDPK1, CREB1, CCR10, ROCK1, RAP1A, CCL11, MAP2K2, EGR1, CCL21, CCL19, LIMK2, CCR9, CCL24, FOXO3, VAV1, RHOA, CCR1, AKT1, CCL14,
CCL13, GNAI1, VAV2, ITK, PRKCB, MAPK1, BCAR1, JAK1, NFKBIA, CCR6, ITPR1, STAT1, CRK, CCL3, LIMK1, PTK2, CCL15, STAT3, JAK2, MAP3K14, CCL22, CCL26, CCL1, CCL2, GNA14,
CCL23, CCR4, PRKCD, RAF1, RASGRP2, MAPK3, CCL28, CCR2, SRC, GNA15, CCL25, CCL5, PLCB1, CCL20, CCR3, CCL27, PXN, CCL4, CCL17, PARD3, PRKCZ, CCL16, CCR8, CCL7, GRB2,
RAC1, CCR5, NCF1, VAV3, STAT5B, SHC1, ROCK2, TIAM1, STAT5A, PREX1, SOS1, PTK2B, CCR7
